Set: periventricular stratum of AStr
Species: Mus musculus (genes given as human orthologs)
Database: Harmonizome dataset Allen Brain Atlas Adult Mouse Brain Tissue Gene Expression Profiles
Set type: tissue
Association: gene-tissue associations by differential expression of gene across tissues
Measurement: gene expression by in situ hybridization

High expression (501):
TEKT4, BBOF1, KLF8, SLC22A14, SSBP2, ZNF473, PIF1, ZFP92, THBS3, RPS6KA2, MBTD1, DIABLO, KLK9, TRUB1, IRAK4, EFNA1, MBLAC2, GCM2, SNRNP27, C10orf90, KLF14, ARAF, OR51I1, CHCT1, EPB42,
ASCC2, SLC35E1, ANKFN1, KIF23, WFS1, MPST, KCNH6, KCNK18, STRA8, FMC1, OVGP1, BCORL1, CZIB, PHC1, TBC1D13, FAM110C, SPG21, OTOF, MEAF6, CLDN14, NPAT, TGM6, RPRD1A, FGF14, FZD10,
SCML4, TRAF1, RGL1, ULBP1, RBSN, MERTK, OR11H6, STK26, PRRX1, IKZF3, DKC1, CYP3A5, LANCL2, PRR3, LPCAT3, TRIM35, KCNU1, SLC30A7, SLC15A1, ITGB2, ZNF667, SLC2A10, CRNKL1, TWF2, CATSPERB,
SOX8, CPS1, C11orf97, PGBD1, RUNX3, E2F3, RIOK3, VPS54, SERPINA6, CD80, PPP1R9A, GPR83, ROR1, OR7C2, HSBP1, ACSS3, ANKZF1, ADRA2C, TCEAL5, CEP55, GAS2L3, WRNIP1, EFNB1, DDX27, ARHGAP19,
CSF3R, INS, PPP1R1B, TMEM138, LSM6, CFAP45, SNU13, FNDC3A, EIF2AK3, BCL3, MBD1, MOCOS, SLCO2B1, NRAS, CRYZL1, EPHX2, NIFK, DRD2, PLXNA2, ADD2, ZNF830, SRA1, PTPDC1, NCF2, GAL3ST4,
SMARCC1, EXD1, MFSD8, CPNE5, ZNF280B, SF3B5, FLT3LG, LTV1, RASGRP2, GTF2A1, PRKACB, RABGAP1L, KIF26A, RTP4, UBTF, NAT14, DLX6, RPL21, TCTN3, MMRN1, QTRT1, PSD, DOCK10, STAG2, NXPH2,
RASEF, RPL7, PRPH2, SLK, SMARCD3, COL7A1, VPS53, LAG3, TEX10, TMPRSS7, STK38, PTPN6, BNC1, CDO1, TOMM70, THAP11, ELK3, RAPGEF6, NFU1, XRCC6, HELB, PRR15, TECTA, ABHD15, SMO,
PMEPA1, CPA3, TCAF1, MEGF10, HOXB3, LCMT1, PTBP3, KPTN, RPS6KA5, NCF1, ELAPOR1, SPG11, ZNF613, MSC, LIMD2, SLC35F3, ALKBH1, CD2BP2, P2RX7, CALML4, NUDCD3, LMO7, SDCCAG8, ZDHHC17, CLRN1,
CD68, XPO7, FAAP20, CFAP276, DEFB116, ADGRA2, NXNL1, DNAJB13, KICS2, ADGRG7, PDYN, RPH3AL, DPY19L3, AVEN, C16orf90, PNMT, CHCHD6, ARID4A, PEMT, BANF1, TMED7, KCNMB3, NOCT, PARD3, NAGK,
TMEM179B, RNASE6, GNA14, ARFIP1, BLNK, FOXO1, FBXO46, PRR23A, MPHOSPH6, SEH1L, H1-8, USP4, MAP2, MEGF6, SSR3, AMBP, CLIP4, ADORA2A, SYNDIG1L, CPB1, AKAP1, LTN1, EFS, DRP2, RCE1,
CCDC63, SLC75A1, DZIP1L, ARHGEF9, RCSD1, PNCK, GJB4, TMEM237, POR, CAMK1G, PON3, RGS9, LSS, SIGLEC10, RARB, MED9, GAL3ST1, COX18, ADCK1, SCN5A, PLPPR1, PJA2, MRPL37, AP1S1, KCTD18,
ANKLE2, PPIC, SNAI2, SHPK, APOM, SORCS1, ORMDL2, HRAS, GHRL, STRN, TRPC4AP, SFTPA1, SLC12A9, CDK11A, TRMT2A, DRD1, GABRA2, ASH1L, GEMIN4, LYPD1, UPF3A, NDEL1, PDE10A, HDAC2, GSTZ1,
OXTR, PTPRC, MINDY4, EXOC3L1, ADGRB3, SPINK8, PLSCR3, FBXL20, RRS1, IFT38, GDF1, RGS2, ODAD3, ADCY5, RIC8B, ZNF560, LAMB3, SLC35D3, FKBP1A, NPL, KIF11, OR1B1, GAD1, GAPDHS, EIF3G,
METTL21C, SLC25A26, MARCHF6, FHIT, SELPLG, ADGRF3, RSPH4A, OTOR, TMEM221, USP51, PRKRIP1, LRRC41, HTT, PENK, EXOC7, INTS13, CFAP65, ASXL3, LOC101928761, TXNDC9, SH2D5, BCR, SLC68A1, CNIH3, MEF2B,
MEX3A, CCNO, RDH5, TEKT3, CHST1, DHX34, KSR1, HGF, MED30, MLLT10, F5, LNX2, OAF, ACY3, PIGA, PPP1R2, TAS1R2, MACIR, BST1, PCNA, ALCAM, ABCB10, GRIA1, PRP4K, GMIP,
F13A1, GPR150, HDAC4, LSM14B, C11orf96, NPC2, FNDC4, FEN1, UBE2E1, JADE2, SBF2, RCCD1, C2CD5, ELP4, HSD17B4, TACR1, MAMSTR, KCTD11, CCDC187, TRIQK, FSTL3, GPRIN3, CMPK1, GNAL, TBX19,
POLR2K, EMX2, TPK1, KLF5, TFDP1, CCDC157, TSNAX, ITGBL1, STXBP2, CHMP1B, NIBAN1, CCDC154, PLA2G5, COX7A1, OTOS, MORC1, H2BC7, RASD2, PITX1, PTPN5, GPR88, OR2T8, ZC3H7B, IZUMO3, GLB1L3,
MTMR7, MCAT, TMEM72, MEI1, TRAIP, ABCA8, YLPM1, LRRC1, ILF2, NSG2, HTR1B, CRACR2A, GRIPAP1, COA5, GPS2, SLC36A3, SPATA32, SDHC, TMEM263, DDX54, SULF1, AKR1C4, RSPO2, MALT1, DMC1,
LAX1, METTL13, COMMD4, SIKE1, SAMD12, FGF17, RASGEF1A, ABL1, RXFP2, IST1, BORCS8, RIMBP2, LOC102723545, CASK, ATG16L1, SAMD7, F2RL1, CDKN2A, OR52B2, FXYD1, ABCG8, INSYN2A, HTR2B, CBR4, MXD4,
CWC22, TET1, BDKRB2, GKN1, CLK2, LYZL1, MROH7, BACC1, RYBP, KANK3, GAD2, JPH4, C3, ANAPC16, ACVR2A, ACAA2, TP53BP2, ZNF518A, TP53I11, AP4S1, N4BP2L2, ZSWIM7, OR1L6, PINX1, TIMM17A,
MGMT

Low expression (567):
MMP3, B3GNT5, IRX4, SLAIN2, DDX11, S100A4, PLA2R1, SLC26A3, HUS1, TRMT10A, PDIK1L, TTLL12, TPD52L3, LAMTOR3, IL15RA, DCUN1D4, RBM48, ELMOD2, RGMB, SALL4, ANXA4, MYH13, USP39, SRPRB, KLF15,
SCP2, PIGN, LRP2BP, POU2F3, COX7B, ZNF267, CD14, TRIM68, SPICE1, TEX47, CDC26, INTS4, MKRN3, ERC1, TSN, CASP9, KRTCAP3, PSMB10, OR10Q1, EPYC, TOMM40L, NOP9, NT5C1A, IBSP, HAO1,
KDM2B, FAM78B, IRF7, CDK2AP2, RAB38, TMEM89, ERMP1, MYC, IGHMBP2, ATRX, SOX15, FAM170B, SOX6, LOC102723899, CARMIL2, CLOCK, TTN, PEX13, NUBP2, UBQLNL, TSTD2, RAB33A, POLDIP2, RASIP1, FABP12,
IGBP1, VWDE, EMP3, CYB5D1, CDH12, CHTF18, SCRT2, CDKN2B, TPGS1, EIF2S2, HOXB6, ADAD2, RGS9BP, PUS7L, NCF4, REG1A, NECTIN1, VWCE, SMC1A, FCRLA, UBASH3A, UAP1, PTPN20, SULT2B1, RC3H1,
LCTL, INVS, CRLF2, PPP1R14D, PACSIN3, CCDC9B, GPR65, SPZ1, ASCC1, SFTPC, RAD51AP1, RPP30, STAMBPL1, BCLAF3, DECR1, UBXN2A, CNTN6, SLC7A6OS, CDX4, PIK3CB, EPHB3, HOXA10, LGSN, LATS1, PCDHAC1,
HIVEP1, OR52B4, MYF5, SLC17A2, COXFA4L2, PIK3C2G, CCNE2, OXA1L, RBBP5, SAMD10, TNNI3, OGFOD2, TSLIG2, ZBTB7B, INCENP, PHF5A, MPZL2, GCH1, LRIG3, REG3G, PGGHG, NHLRC3, PSENEN, TTF2, PAK4,
AICDA, MCC, STEEP1, ZC4H2, PRPSAP2, B4GALNT2, DRAXIN, VASH2, NME8, CHRNA3, OLFM1, HCAR2, YTHDF2, PPP4C, TMEM243, UAP1L1, KCNIP1, MIER1, ZNF622, VARS1, SFN, NUP42, SPRY4, PSMF1, FFAR3,
TIMM10, TMEM61, BEND5, BRF2, RAD17, TRIM29, RNF144A, TCF7L1, C1orf174, AGTRAP, ZCCHC17, TPCN2, TMEM80, RPRD1B, NFATC1, FCGR2A, CASP14, DNAJC5B, MRGPRX1, GPR160, CCDC28B, HEPACAM2, ATXN7, STYXL1, DFFA,
NOS2, TEKTL1, PCDHA12, MCPH1, FMO3, OR10V1, ATP7B, TBCB, SIAH1, RIOK1, PCDHGB1, SFRP2, PM20D2, SYT13, NKIRAS2, ACTL7B, PPP3R2, SOWAHB, C1orf52, MAB21L2, CHRNE, ZNF750, BPIFA1, LOX, EVA1A,
SH2D1A, SLC8B1, PLSCR5, PAH, THAP1, HAPSTR1, PDCD2L, PHOSPHO2, AIFM1, CYP1B1, CCDC120, PSMG3, ADCY8, TLCD3B, GIMAP1-GIMAP5, TESPA1, MUL1, GLDN, CLDND2, CYP4F8, TOM1L2, TMED9, SHCBP1, SH2D4A, OR1M1,
NGRN, TAF9B, BMPR1B, GPR179, ERICH6B, C6orf163, LAIR1, LIPI, LAYN, F13B, SMPX, GID4, CARNMT1, CCDC71L, GSDMA, DUSP3, MAPKAP1, FAM163A, APOC2, UTF1, FAM221B, HAT1, ZNF251, CDK5, OR7A17,
TAF1D, RTTN, CABP4, EPGN, TMEM169, CCL17, MORF4L1, TMEM127, CTF1, PSMG2, CD40LG, IGF1R, KIRREL2, DGAT1, WDHD1, PLEKHM2, ADGRE5, POP7, KCNJ11, TUBGCP6, RABGAP1, MS4A7, ZBTB25, FUT7, AKAP10,
RABL3, NUDCD2, ABHD17A, HORMAD1, SLC23A2, MARCHF1, SRP68, TRAF5, FAM228A, SMARCD2, TMEM121, RSPO1, DNA2, ACER1, KLF3, SLC37A4, ITGA7, HCK, PIP4P1, CAPRIN2, CLCN7, CHCHD1, SLC11A2, LRRC20, DPM2,
ATPAF2, SH2D3C, EDDM3B, VWA5A, UFC1, TRIM31, POMT1, TMEM106A, SETD7, LGALS2, GPR15, OR52L1, REPS1, ANXA1, NUDT4, EOMES, NHLRC2, DLX5, ELP1, RGMA, DET1, TNNT1, SASS6, DHRS7C, EMC6,
IRAK3, CREG2, CHRNA9, PABPC4L, WNT8B, LPCAT1, GRM6, SIX6, RAB39A, OR13A1, CETN3, CDC42EP5, C11orf52, LRP4, PDCD1, MXD3, PSMC2, H1-3, TMED10, TPST2, PPEF1, POLR3G, CENPQ, DLGAP5, PIP4P2,
PPA1, ALG10, PFDN4, GRHL2, OR1Q1, KNOP1, GTSE1, ZNF367, PRODH2, NRN1, GGCT, PLD5, SEZ6L2, DLST, MYB, LZTFL1, PIR, STMN3, IKBIP, SFR1, ABT1, SNX19, TMF1, LRIF1, ZFAND2A,
FOLR2, ANKRD33, THRSP, RHOJ, SMC6, CDCA4, APOL6, VCPKMT, LRG1, ZNF8, BICRA, NTM, NALF1, SCFD1, RINT1, BEST1, GPC2, TTLL10, TUBB3, THEMIS, ZYX, PBDC1, DPT, OR6S1, SPECC1,
MIA2, VAV1, DIP2B, ZBTB5, SDAD1, P2RY10, RGS19, MISO1, TSHB, PGLYRP2, MMP25, LRRC8C, PCDHB11, DUSP7, AIMP1, PRRX2, TMEM165, ADAMTSL4, KCNE3, PPP1R3F, TSPAN11, TONSL, DDIT3, CHORDC1, KCNJ8,
SCRN2, WNT7A, TRAPPC2, TEDC1, VEGFD, TRIM56, GCM1, CHPT1, ADPRM, CRBN, MGA, TM9SF4, BORCS7, PTPN14, ANXA5, CLASP1, SUOX, CCDC110, SCAPER, DCX, INSL6, RHOH, TLL2, UBE2V1, PCYOX1L,
SPATA3, SPAG1, AIFM3, SLC25A39, RBPJ, NIPA2, KASH5, UBE2E2, CTRL, YRDC, MOB3B, GPATCH11, ARHGEF1, CPSF2, HACD1, HYLS1, PAPPA2, CREB3L1, IDE, KIAA0040, UBA3, C3orf52, SNAP91, SLC47A1, ARHGAP12,
GTF2B, PELI2, MAP3K20, PCDHA6, NDUFV1, TEX11, CXXC5, NCOA4, SH3TC1, PROP1, PARP10, PATL2, FITM1, HADH, PPP1R21, RUSC1, MGAT5, SCNM1, MROH6, TMEM163, CRYGN, UNC13C, WDR25, MTA2, HAS2,
MEX3C, TMEM260, DNTTIP2, GTPBP8, TLCD4, CTIF, RNASE1, DSTN, TOPORS, PRDM11, IMPDH1, ZNF276, TMEM60, NRG3, KLHL12, KCNIP4, FGF19, SENP5, LNPEP, HHAT, ZSCAN30, LAMC3, CA8, MRPL48, TPRA1,
PLEKHM3, SCAND1, TMEM87A, SLC38A2, HAS1, NR4A2, STK33, RAD51B, UROD, UFSP2, PIGH, RADX, ANAPC1, PLAAT3, ABCF2, IRF2, APCS
